GO0006665 sphingolipid metabolic process
Homo sapiens, miEAA, miRWalk GO mature

microRNAs (69):
hsa-let-7a-5p, hsa-let-7b-5p, hsa-let-7e-5p, hsa-miR-1-3p, hsa-miR-101-3p, hsa-miR-106b-5p, hsa-miR-107, hsa-miR-122-5p, hsa-miR-1226-3p, hsa-miR-1229-3p, hsa-miR-124-3p, hsa-miR-125b-5p, hsa-miR-128-3p, hsa-miR-1296-5p, hsa-miR-130a-3p, hsa-miR-130b-3p, hsa-miR-133a-3p, hsa-miR-148b-3p, hsa-miR-149-5p, hsa-miR-155-5p, hsa-miR-16-5p, hsa-miR-17-5p, hsa-miR-186-5p, hsa-miR-191-5p, hsa-miR-192-5p,
hsa-miR-19a-3p, hsa-miR-19b-3p, hsa-miR-20a-5p, hsa-miR-21-5p, hsa-miR-215-5p, hsa-miR-218-5p, hsa-miR-22-3p, hsa-miR-221-3p, hsa-miR-222-3p, hsa-miR-224-5p, hsa-miR-23a-3p, hsa-miR-23b-3p, hsa-miR-26b-5p, hsa-miR-30a-5p, hsa-miR-30b-5p, hsa-miR-32-5p, hsa-miR-324-3p, hsa-miR-331-3p, hsa-miR-335-5p, hsa-miR-339-5p, hsa-miR-33a-5p, hsa-miR-342-3p, hsa-miR-34a-5p, hsa-miR-374b-5p, hsa-miR-375-3p,
hsa-miR-421, hsa-miR-423-3p, hsa-miR-423-5p, hsa-miR-455-3p, hsa-miR-484, hsa-miR-503-5p, hsa-miR-505-5p, hsa-miR-615-3p, hsa-miR-625-5p, hsa-miR-7-5p, hsa-miR-744-5p, hsa-miR-769-5p, hsa-miR-877-3p, hsa-miR-9-5p, hsa-miR-92a-3p, hsa-miR-93-5p, hsa-miR-941, hsa-miR-98-5p, hsa-miR-99a-5p
